THAP4 (THAP domain containing 4)
Homo sapiens, ChEA3 tissue library, cervix

Content: genes co-expressed with the factor in samples of this tissue

Co-expressed genes (300):
UBE2M, PEMT, SGTA, MRPL28, HSPBP1, FKBP8, POMGNT2, TLE5, PCGF2, POLR2E, ATP5MF-PTCD1, ARF1, UBL7, PFN1, EMD, ADISSP, AC112497.1, TEAD4, SF3B4, TCF3, NOC4L, B4GALT2, TAF6, CAPNS1, U2AF2,
CDC34, BBLN, PEX14, RTL8A, RNF187, AGPAT1, SRM, ZNF777, TMUB1, CCDC86, WBP11, TMCC2, FBL, PA2G4, PPP4C, HDGF, RPS11, TUFM, PPP2R5D, CCDC124, ZNF784, UBL4A, SF3A1, IMPDH1, PCBD1,
THAP11, MEN1, SAC3D1, MDH2, DNAAF5, ZNF768, CTDNEP1, SLC25A6, CDIP1, ZNF358, SAMD1, TUBG1, MLF2, MIF, PHB1, CPTP, CHCHD6, WBP1LP2, NACC1, SAMD10, MRPL54, DAXX, ECHS1, IDH3G, ITPKA,
SPATC1L, NFKBIL1, ZNF524, CARM1, ORAI1, SSRP1, PIERCE1, DMTN, FBXL16, MRPS12, EMC6, ELK1, RBM42, PRMT1, RAB5C, ZNF580, PRELID1, CCDC102A, ARHGDIA, CDC37, CDR2L, PRCC, ELOF1, SF3A2, RPL18,
MRPL12, SPR, RRAS, FAM222B, NOB1, NR1H2, UBTF, JOSD2, PYCR1, SF3B2, CHERP, BCAT2, TRAPPC1, FSCN1, RUVBL2, SH2B2, ENDOG, DDX54, RAD23A, ZNF653, TMEM11, FBXL14, MRPL4, NUDC, LHPP,
MRPS2, RAB11B, UBQLN4, RPL8, USF2, PPME1, CNOT3, TESK1, SURF2, C1QL1, NRGN, NR2F6, BCKDK, MPG, NUP62, GET3, CLTB, YIPF2, NMT1, INTS15, TSR3, MRPL37, BCL7B, PTBP1, PPDPF,
LMAN2, RAB35, COPE, PRDX5, AIP, MRPS26, SCAND1, MRPL2, RPS5, MRPS18A, SIX2, PLPPR2, DOHH, UBE2I, TMEM109, ARF5, ATP6V0C, HNRNPF, ECSIT, TFG, MRPS34, RHBDD2, PAGR1, MRPL43, KLF16,
GADD45GIP1, DDA1, PRKCSH, NABP2, NAA10, METTL13, SCAF1, TAB1, GDF1, PRDX2, CDK5, BORCS6, FLOT2, ATN1, SNRPA, COPS7A, TTLL12, PLK1, ZNF579, KHSRP, FAM171A2, ERAL1, NME4, MAPKAPK3, NDUFB10,
HOXC13, SENP3, CFL1, RRP9, TRAP1, ZNF865, NICOL1, POLD2, PDXP, TTC9B, AKT1S1, AP1S1, SCYL1, NME2, CLPP, KCTD5, TRIR, CCNO, C19orf73, MBD6, MPV17L2, CTU1, AC145212.2, ERI3, SNRNP25,
GPKOW, TRIP10, GARIN5A, VEGFB, FKBP2, TESC, PRPF19, MRPL34, ECE2, ZNF385A, AC006011.4, SSNA1, BCL2L12, TUBB, CRIP1, BLOC1S4, B4GALT3, MEA1, ZNRF2P1, SPINDOC, EFNA2, FCHO1, SLX9, GSK3A, CFAP184,
PPP5C, DOK4, AC129492.1, RP13-128O4.3, FARSA, MYBL2, RPL19, TWF2, SOX12, LHX2, FAM131C, C19orf53, PRR7, GRINA, MRPL41, PPM1G, STBD1, RPUSD2, VKORC1, ATF5, ZNF581, DDX41, POLDIP3, ADRM1, CLTA,
POP7, HMG20B, SNTA1, INO80B, DLX4, LSM2, GDI1, GTF2F1, ITPA, C6orf136, NUDT1, PDAP1, AC068134.10, AATF, RING1, MAP1S, SRP68, ARL8A, ZNF296, NME1, ST20-MTHFS, DLL3, ZYX, EIF3G, CDC20
